Gene set: GOBP_ORGANELLE_DISASSEMBLY
Species: Homo sapiens
Database: MSigDB 2026.2.Hs, GO biological process
Description: organelle disassembly
Exact source: GO:1903008

Members (76):
MRPL58, EIF4E2, TRIP4, ASCC3, PNPLA2, GOLGA2, STX5, RRP7A, FAF2, SPAST, DYRK3, PLIN3, ZFAND1, SKIC8, KIF9, SAYSD1, TCF25, MTIF3, DDRGK1, RNF10, KIF19, AFG2B, SKIC3, LTN1, UFL1,
ELAC1, CDK5RAP3, VCP, PLAAT3, GIGYF2, ABCE1, PRKAA1, AURKA, VRK1, ASCC2, DENR, NPLOC4, KIF5B, PLK3, KLHDC10, RNF25, TRIM21, MCTS1, CDK1, GCN1, CUL2, ANKZF1, PLIN2, HBS1L, RACK1,
MRRF, UFD1, PELO, PTRH1, RNF14, TRNT1, ZNF598, GTPBP6, NEDD9, SKIC2, HDAC6, CCDC66, USP10, MTRES1, KAT5, PRKAA2, MTIF2, CHKA, NEMF, RCHY1, EIF2D, UFSP2, KLC1, GFM2, MTRFR,
PLAAT1
